Hyperprostaglandinuria
Homo sapiens, Human Phenotype Ontology gene annotations

An increased concentration of prostaglandin in the urine.

Identifier: HP:0003527
Synonyms: High urine prostaglandin levels
Parent terms: is a Abnormal urinary organic compound level
Child terms with annotated genes: Elevated urinary prostaglandin E2 level (1)

Genes with this phenotype in their diseases (6):
- BSND (barttin CLCNK type accessory subunit beta): Bartter syndrome type 4 (ORPHA:89938, frequent)
- CLCNKA (chloride voltage-gated channel Ka): Bartter syndrome type 4 (ORPHA:89938, frequent)
- CLCNKB (chloride voltage-gated channel Kb): Bartter syndrome type 4 (ORPHA:89938, frequent)
- KCNJ1 (potassium inwardly rectifying channel subfamily J member 1): Bartter disease type 2 (OMIM:241200)
- RRAGD (Ras related GTP binding D): Kidney tubulopathy-dilated cardiomyopathy syndrome (ORPHA:73224, frequent)
- SLC12A1 (solute carrier family 12 member 1): Bartter disease type 1 (OMIM:601678)

Further genes annotated to more specific terms (1):
SLCO2A1
